Organism: Caenorhabditis elegans
Source: Alliance of Genome Resources disease annotations
Evidence codes: IEA electronic annotation

Associated genes (1):
- clh-6 (Chloride channel protein): implicated via orthology, IEA based on CLCN7 (Hsa), Clcn7 (Mmu)

Disease: autosomal recessive osteopetrosis 4
An osteopetrosis characterized by autosomal recessive inheritance that has material basis in homozygous or compound heterozygous mutation in the CLCN7 gene on chromosome 16p13.
Identifier: DOID:0110944
Synonyms: infantile malignant osteopetrosis 2; OPTB4
Parent terms: is a autosomal recessive disease; is a osteopetrosis
